microRNA set: detection of oxygen (GO:0003032)
Species: Mus musculus
Database: miEAA, GO Annotations indirect mature

microRNAs (10):
mmu-miR-759 mmu-miR-1192 mmu-miR-495-3p mmu-miR-3089-5p mmu-miR-21a-5p mmu-miR-713 mmu-miR-3065-5p mmu-miR-1195 mmu-miR-668-3p mmu-miR-3082-5p
